Gene set: PMC8284321-supp 078827.121 Supplemental Table 2.xlsx-Signature EWS-FLI1 targets-Unnamed 19 FLI1
Species: Homo sapiens
Database: Enrichr library Rummagene transcription factors
Study: PMC8284321
Set type: gene sets mined from supplementary tables of open-access papers
Resource: https://rummagene.com/

Genes (37):
- C7 (complement C7)
- CDH12 (cadherin 12)
- CNTNAP2 (contactin associated protein 2)
- CRLF1 (cytokine receptor like factor 1)
- DAB1 (DAB adaptor protein 1)
- ELN (elastin)
- EPHB3 (EPH receptor B3)
- EWSR1 (EWS RNA binding protein 1)
- FCGRT (Fc gamma receptor and transporter)
- FLI1 (Fli-1 proto-oncogene, ETS transcription factor)
- GAS1 (growth arrest specific 1)
- GLI1 (GLI family zinc finger 1)
- GSTM4 (glutathione S-transferase mu 4)
- HOOK1 (hook microtubule tethering protein 1)
- NEB (nebulin)
- NKX2-2 (NK2 homeobox 2)
- NPY1R (neuropeptide Y receptor Y1)
- NR0B1 (nuclear receptor subfamily 0 group B member 1)
- PEG3 (paternally expressed 3)
- PPP1R1A (protein phosphatase 1 regulatory inhibitor subunit 1A)
- RET (ret proto-oncogene)
- SH2D1A (SH2 domain containing 1A)
- SLC15A2 (solute carrier family 15 member 2)
- SSX1 (SSX family member 1)
- SSX2 (SSX family member 2)
- SSX2B (SSX family member 2B)
- SSX3 (SSX family member 3)
- SSX4 (SSX family member 4)
- SSX4B (SSX family member 4B)
- SSX5 (SSX family member 5)
- SSX6P (SSX family member 6, pseudogene)
- SSX7 (SSX family member 7)
- SSX8P (SSX family member 8, pseudogene)
- SSX9P (SSX family member 9, pseudogene)
- TPSAB1 (tryptase alpha/beta 1)
- TPSB2 (tryptase beta 2)
- WWOX (WW domain containing oxidoreductase)
